Organism: Caenorhabditis elegans
Source: WormEnrichr library GO Molecular Function 2018
Set type: genes annotated to a Gene Ontology molecular function

Genes (19):
F56D2.2, ari-1.3, uev-1, C17H11.6, Y49F6B.9, tag-314, ari-1.4, ari-2, tli-1, ufc-1, dcn-1, ari-1.1, rfp-1, pdr-1, uba-5, F56D2.5, ari-1.2, siah-1, ubr-1

Gene list: ubiquitin conjugating enzyme binding (GO:0031624)
